# central nervous system neuron axonogenesis

Organism: Macaca mulatta
Source: Gene Ontology annotations
Aspect: biological process
Evidence codes: IBA biological aspect of ancestor; IEA electronic annotation

Generation of a long process from a neuron whose cell body resides in the central nervous system. The process carries efferent (outgoing) action potentials from the cell body towards target cells.

Genes annotated directly (4):
- ARHGAP35 (Rho GTPase activating protein 35): involved in, IEA
- B4GALT5 (beta-1,4-galactosyltransferase 5): involved in, IEA
- B4GALT6 (beta-1,4-galactosyltransferase 6): involved in, IEA
- SPAST (spastin): involved in, IBA

Further genes annotated to more specific terms (8):
DRAXIN, SZT2, EPHA4, SLIT2, NFIB, KIFBP, C11H12orf57, PAFAH1B1

Identifier: GO:0021955
Parent terms: is a axonogenesis; part of central nervous system neuron development
Child terms with annotated genes: central nervous system projection neuron axonogenesis (8)
